FUS 26573619 Chip-Seq HEK293 Human
Homo sapiens, Enrichr library ChEA 2022

Study: PMID:26573619
Set type: target genes near binding peaks of a transcription factor in ChIP experiments
Resource: https://maayanlab.cloud/chea3/

Genes (428):
ABCA6, ABI3BP, ACAT1, ACP6, ACSM4, ACTR3, ACTR3B, ADAMTS20, ADAMTSL1, ADARB2, ADCY9, AGR3, AKAP4, AKAP5, ALDH8A1, AMY1B, AMY1C, ANGPT1, ANGPTL1, ANKRD36B, ANO2, APIP, ARHGAP15, ARHGAP20, ARHGAP29,
ARID5B, ARIH1, ARMCX4, ARRDC4, ASB9, ASXL3, ATAD1, ATF6, ATG16L2, ATG4A, ATL2, ATP1B1, ATRNL1, ATRX, AUTS2, B3GALNT1, B3GALT2, BBS9, BEX1, BNIP3L, BRD2, BRD7, BRMS1L, BRWD3, BUB3,
CA8, CACHD1, CAP2, CAPN9, CASP12, CBLL1, CBX6, CD68, CDC40, CDC42SE2, CDC5L, CDK6, CDKAL1, CENPE, CEP57, CHAC2, CHD1, CHRNA5, CHST9, CLEC2L, CLPB, CLSPN, CNOT6L, CNTN3, CNTN5,
CNTNAP4, COL24A1, COPB1, CORT, COX7C, CPXCR1, CSMD3, CTBP2, CXADR, CXCL2, CYB5R2, CYLC2, CYP1A1, DAPK1, DCAF12L2, DDX17, DDX3X, DEFB110, DENND1A, DENND4C, DEPDC1, DEPDC7, DGKI, DHX9, DIAPH3,
DISP1, DKK2, DNAJC24, DSC3, DSG1, DUSP6, DYNC2H1, DYNC2LI1, DYRK1A, DZIP1, ECT2, EEF1A1, EID2, EIF2AK3, EIF4G3, ELL2, EMCN, EML1, ENAH, ENOX2, EPHA6, EPHA7, EPN2, EREG, ETAA1,
EXOC4, EYA1, EYS, F11R, FAM133A, FAM169A, FAM8A1, FANCL, FBXL17, FBXO9, FBXW7, FLVCR1, FOXD4, FOXD4L4, FOXE3, FRG1, FSCB, FSTL1, FUBP1, FZD5, GADD45A, GAGE8, GALNT13, GALNTL6, GAPDH,
GATA3, GCA, GDF11, GFRAL, GHITM, GJA1, GMEB1, GNAQ, GNG12, GPC5, GPC6, GPNMB, GPR83, GRAP, GREM2, GRIA3, GRID1, GRIN2B, GSK3B, GSTK1, GYPC, HAO2, HCN1, HDAC2, HDDC2,
HELLS, HMGN1, HMGN5, HMGXB4, HNRNPA2B1, HNRNPA3, HOXA4, HPS1, HSPE1, HTR1F, HTR5A, HTR7, ID2, IFI44, IFT57, IKBKE, IL1RAPL1, IL1RAPL2, INTS2, IPO7, IRS4, ISL1, ITGAV, ITGB8, IYD,
JMJD1C, KBTBD8, KCND3, KCNQ5, KCNT2, KCNV1, KCTD12, KCTD4, KHDRBS3, KIAA1217, KIF6, KLF12, KLF5, KLHL30, L3MBTL3, LCA5L, LCOR, LNX2, LRGUK, LRP1B, LRRC24, LRRC37A, LSAMP, MAGEB18, MAOA,
MAP3K7, MAPK10, MAPK8, MAT2A, MAT2B, MECOM, MEF2C, MEIS1, MEOX2, MRPL19, MRPS33, MSH4, MTHFS, MTMR2, MTR, MTRR, MTX2, MXRA5, MYC, MYO3B, NAALADL2, NAP1L3, NARS2, NAT10, NBPF14,
NBPF15, NCKAP1, NCOA6, NCOA7, NFKB1, NFS1, NID1, NIN, NKAIN2, NMBR, NPBWR1, NR1I2, NR2F2, NRXN1, NSUN3, NUP133, OLFM4, OMA1, OR11H12, OR6C75, OSGIN2, P2RY11, PABPC4L, PABPC5, PACRG,
PAIP2, PAM, PAWR, PCDH10, PCDH20, PCDH9, PCGF3, PDE1A, PDE3A, PDE7B, PDHA2, PEX2, PGM1, PHF14, PHF21A, PHKB, PHLPP1, PIP, PKDCC, PKIA, PLA2G4A, PMAIP1, POM121L12, POU3F2, POU6F2,
PPP1R3A, PPP2R2D, PRIM2, PRKAA2, PRR20B, PRR7, PSG5, PSG8, PSIP1, PSMD7, PTMA, PTPMT1, QTMAN, RAB30, RANBP9, RASA1, RBBP7, RBBP8, RBM18, RBMS3, RCC1, RGS17, RGS7, RICTOR, RMND5A,
RNF11, RNF133, RNF213, ROBO1, ROBO2, RPE, RPL10A, RPL15, RPL31, RPL36A, RPL9, RPRD1A, RPS24, RPS4X, RPS6, RSBN1L, RSPO3, SACK1B, SAMD3, SASH1, SCAPER, SEC23A, SEMA3C, SEMA3D, SEMA3E,
SEMA6A, SFI1, SH3GL2, SH3GL3, SH3GLB1, SI, SKP1, SLC36A2, SLIT2, SLITRK1, SLITRK6, SNTG1, SORCS1, SOX5, SOX9, SPRY2, SPRY3, SSPN, SSR2, STAM2, STXBP4, STXBP6, SUPT3H, SYT1, TAB2,
TARBP1, TBX18, TEAD1, TERF2IP, TEX13A, TEX14, TFAP2D, THNSL1, TLE4, TMEM135, TMEM161B, TMEM168, TMEM171, TMPRSS15, TOR3A, TP53TG3, TPTE, TRIM42, TRPC1, TSC22D3, TTC21B, TTC33, TTPA, TTR, TUFT1,
TXNDC11, U2AF1, UBE2A, UBP1, UGT2B11, UNC5B, USP24, USP40, VAMP3, VSTM2A, WDHD1, WDR11, WDR41, WDR49, WIF1, XCL1, XPNPEP1, XRCC2, YTHDC2, ZEB2, ZKSCAN3, ZMYND8, ZNF224, ZNF592, ZNF608,
ZNF717, ZNF804A, ZRANB2
